Pericardial constriction
Homo sapiens, Human Phenotype Ontology gene annotations

Compression of the heart caused by rigid, thickened, or fused pericardial membranes.

Identifier: HP:0005132
Parent terms: is a Abnormal pericardium morphology

Genes with this phenotype in their diseases (1):
- TRIM37 (tripartite motif containing 37): mulibrey nanism (OMIM:253250, 31/42)
